Organism: Drosophila melanogaster
Source: Alliance of Genome Resources disease annotations
Evidence codes: IEA electronic annotation

Associated genes (3):
- Mdh2 (Malate dehydrogenase 2): implicated via orthology, IEA based on MDH1 (Sce), MDH2 (Hsa)
- CG10749 (uncharacterized protein): implicated via orthology, IEA based on MDH1 (Sce), MDH2 (Hsa)
- CG10748 (uncharacterized protein): implicated via orthology, IEA based on MDH1 (Sce), MDH2 (Hsa)

Disease: developmental and epileptic encephalopathy 51
A developmental and epileptic encephalopathy characterized by onset of intractable seizures and hypotonia in the first days or weeks of life and severely delayed psychomotor development that has material basis in homozygous or compound heterozygous mutation in the MDH2 gene on chromosome 7q11.
Identifier: DOID:0080433
Synonyms: DEE51; early infantile epileptic encephalopathy 51; EIEE51
Parent terms: is a early infantile epileptic encephalopathy; is a autosomal recessive disease; is a developmental and epileptic encephalopathy
